Organism: Homo sapiens
Source: Harmonizome dataset DisGeNET Gene-Disease Associations
Set type: disease
Association: gene-disease associations curated from genetic association studies
Measurement: genetic association by data aggregation from genome-wide association and other genetic association studies

Genes (18):
ADAMTS13, AKAP6, AUTS2, BRWD3, CAMTA1, ENOX1, ESRRG, FHIT, KIAA1755, KLF12, NRG3, NXPH4, PKNOX2, PRR5L, RBFOX1, SRRM4, TRIM44, ZFHX3

Gene set: Autosomal Dominant Compelling Helio Ophthalmic Outburst Syndrome
Link: https://www.disgenet.org/browser/0/1/0/C1863416
